Transcription factor: HOXC6 (homeobox C6)
Species: Homo sapiens
Database: ChEA3, ARCHS4 co-expression library
Content: the 300 genes whose expression follows the factor's most closely across public RNA-seq samples

Co-expressed genes (300):
HOXC9 HOXC8 HOXC4 HOXC10 HOXD9 LARP7P3 SAMD11 NFIC OR2Z1 RSPH6A HOXC5 HOXC11 SH3PXD2B HOXB6 OPN4 REXO1L6P DMWD HOXD10 PPIAP25 ICAM5 ALG1L1P MYO1C AFG3L2P1 PRICKLE4 PTMS
PAX2 HOXB9 HOXB8 CAPN10 IRX3 HOXB3 TWIST2 AKT1S1 HOXD11 HOXA5 FKBP10 ZNF703 DNASE1 SYDE1 RPL22L1 HS3ST3A1 EPN1 HOXD4 ZNF503 COL6A1 UBE2S NFIX HOXA10 ACTN4 ATAD3C
PPIAP7 RAD51AP1P1 POLR3H DDTL SIX1 CBX4 PCGF2 CDH24 RPL37 RNF187 HNRNPUL1 FOXC1 IRF2BPL COL6A2 DHFR ANKRD52 FOXD1 AKT2 CNOT12 HDLBP LAMC1 CRTAP PDAP1 ZBTB46 LOX
MXRA8 PPDPF PRRX2 HOXB5 RAD23B SETD7 SLC2A4RG HOXB7 MTA1 LARP1 RPS13P2 PAK4 WIZ B4GALT2 TBX1 U2AF2 CSNK1E PABPN1 CAVIN1 KIF1C STEAP1 ATN1 CDK16 SLIT3 ADAMTSL1
SORD ALOXE3 KPNB1 IQGAP3 HOXA11 EIF5AL1 FUS VASN EIF4G1 CD151 RCN3 LAMB2 PTPN14 PA2G4 COL12A1 CENPB DUXAP9 IRAK1 TBX3 PITX1 LZTS2 HOXC13 ZNF664 HNRNPL ZNF598
SCARF2 PSMD10P3 CBX8 PHLDA3 SENP3 TFAP2A MMP2 SHOX2 DDR2 CDKN2A NFE2L1 DDX54 SAMD4B FBLN2 NFATC4 ADGRA2 KANK2 CKAP4 HDGF PCOLCE PPIA PKN3 GADD45GIP1 DVL1 PPP1R14B
AIDA INPPL1 PRRC2A MAGEA3 NR2F2 SAPCD2 EHD2 NETO1 TWIST1 SERPINH1 CAPNS1 NXPH4 NHERF2 KIRREL1 CD248 FGFRL1 PRRX1 HOXC12 MRC2 MFAP5 TOP1 MAVS NAA10 ERF CLMP
TRIP6 CHCHD10 SNX21 C1QTNF7 ERGIC1 RPS28 NACC1 UBE2M EFEMP2 COL5A1 HOXB4 MT-ND6 FAF1 TATDN2P1 MAST2 COL16A1 FSTL1 LOXL1 ADAMTS1 EIF5A PIP5K1A MME SLC25A10 ZDHHC8 TPM2
SH3GL1 ZNF768 CDC42BPB HOXD8 RAI1 SLC4A2 HOXA4 CUEDC1 ITGB5 CHST14 HOXD13 IER5L FBXO17 DUS1L BCL9L DVL3 MARVELD1 TRAP1 DAG1 LMNB2 IPO7 TRAM2 FKBP4 PARVA ITGBL1
KHSRP CIMIP2A SIX5 LRP3 LOXL2 ABL1 GTF3C1 GLIS2 BMP1 RPS20 EVC RMND5B LRRC59 MTREX MRPL24 CLPTM1L SMAD6 GANAB DND1 TEAD1 POLR2E SGCD KCNK6 RPS27L TBX18
JAG2 TIMP2 GIPC1 CARM1 TIMM50 DAZAP1 FKBP9 RPS17 MDC1 CSAG3 MAZ GOLGA2P7 SHC1 FBN1 RNF40 CYB5R3 GNA11 NACA4P AP3D1 ZNF512B MEOX2 HNRNPAB UBALD1 FOXM1 CPSF7
KDELR1 BAZ1B YBX1 CHD3 NDST1 SMTN COL1A1 MNX1 NCOR2 CLUH ACIN1 PELP1 SCRIB SORBS3 SF3B4 SH3PXD2A MARCHF4 POFUT1 ANKRD11 IRX5 SOX12 HSPB6 CYTH3 TICRR SETD1A
